outer dense fiber
Mus musculus, Gene Ontology annotations

A supramolecular fiber found in the flagella of mammalian sperm that surrounds the nine microtubule doublets. These dense fibers are stiff and noncontractile. In human, they consist of about 10 major and at least 15 minor proteins, where all major proteins are ODF1, ODF2 or ODF2-related proteins.

Identifier: GO:0001520
Synonyms: outer dense fibre
Parent terms: is a polymeric cytoskeletal fiber; part of sperm flagellum
Aspect: cellular component
Evidence codes: IBA biological aspect of ancestor; IDA direct assay; IEA electronic annotation; IPI physical interaction; ISO sequence orthology

Genes annotated directly (12):
- Ak1 (adenylate kinase 1): located in, IDA (part of sperm) PMID:16790685
- Cimap1a (ciliary microtubule associated protein 1A): is active in, IBA | located in, IDA PMID:12079992
- Ctsh (cathepsin H): located in, ISO; IEA
- Ddx6 (DEAD-box helicase 6): located in, ISO; IEA
- Flacc1 (flagellum associated containing coiled-coil domains 1): located in, IDA PMID:21402173; IDA (part of sperm) PMID:21402173
- Marcks (myristoylated alanine rich protein kinase C substrate): located in, ISO
- Odf1 (outer dense fiber of sperm tails 1): is active in, IPI with Mmgt1 PMID:37371084 | located in, IDA PMID:12079992
- Odf2 (outer dense fiber of sperm tails 2): located in, ISO
- Odf4 (outer dense fiber of sperm tails 4): located in, IDA PMID:12079992
- Rsph1 (radial spoke head 1 homolog (Chlamydomonas)): located in, IDA (part of sperm) PMID:18453535
- Tmem232 (transmembrane protein 232): is active in, IPI with PR:Q61999 PMID:37371084; IBA
- Txndc2 (thioredoxin domain containing 2 (spermatozoa)): located in, ISO
